Streptococcus thermophilus: curated Gene Ontology annotations
Source: UniProt-GOA
Evidence codes: IDA direct assay; ISS sequence or structural similarity

cytoplasm (cellular component, GO:0005737)
- gor (Glutathione reductase): located in, ISS

3'-5' DNA helicase activity (molecular function, GO:0043138)
- cas3 (CRISPR-associated nuclease/helicase Cas3): enables, IDA PMID:21343909

DNA nuclease activity (molecular function, GO:0004536)
- cas3: enables, IDA PMID:21343909

DNA/RNA helicase activity (molecular function, GO:0033677)
- cas3: enables, IDA PMID:21343909

glutathione-disulfide reductase (NADPH) activity (molecular function, GO:0004362)
- gor: enables, ISS
